PTSD mets vs PTSD no mets
Homo sapiens, Enrichr library Enrichr Users Contributed Lists 2020

Set type: gene lists contributed by users
Resource: https://maayanlab.cloud/Enrichr

Genes (1395):
AKAP13 SNRNP27 FGFR1OP2 USF2 EXO1 SETX PLOD1 TPGS2 RGCC SMIM10L2A SYNPO2 PIGC RGL2 RPS9 GMFG ORM2 SAT1 NDUFA2 RMRP DHX8 LPP RAE1 MACF1 ZSCAN25 LMBR1L
ATP6V0A1 PSD4 XRCC4 TBC1D5 UTRN GTF2B HMGB1 DDX28 MRPL11 LMAN2L OR2W3 UVSSA ZNF324B NDUFAF2 RBSN NUCB2 RPS3A CWC22 FKBP5 FCHSD1 GLB1L3 LY86 KRT1 GPR65 ASH2L
ATF3 RPL30 ZNF207 CAPZA2 ACADM DOCK2 CDK8 ZZEF1 COX6C FTO IFIT1 CNBP PLSCR4 DDX1 NUDT3 TNKS2 THBS1 RPL22L1 HSPBAP1 FNDC3A ERCC6 TMEM234 SF3B5 TPMT TMEM14B
ATP6V1G1 COQ4 NDUFS5 CD3D MMP14 DUSP6 ZNF347 SSB HNRNPK MBD2 NEGR1 VPS16 MRPS18C DOCK7 MRPS23 RANBP9 RPL37 LSM1 PLVAP MTOR CA2 SEC23A CALM2 AP1G2 CENPF
ETFA DBH AP2S1 MSRA KLRB1 SNX30 ST6GALNAC1 CCND3 DPY30 BEST1 SMIM10 RPL36AL FYRD1 DNTTIP2 NCAPG2 SMG1 RPL27 BLOC1S1 ANKRD42 FRYL NKAP HBD MRPL15 SLC1A5 TMEM14C
LSM11 SLC6A8 MAN2C1 SPTLC1 PTMS BCCIP SSBP1 GDAP2 RRM2 ASL CDKL1 RBBP8 AKAP17A HDAC3 DCTPP1 VPS13D SNRPD2 USP24 NPM1 PRDX4 ATP6V0E1 GPLD1 SGCD TACC1 ZNF665
ALX4 PSMC2 PSMA2 PRKCB RANBP2 AKIRIN2 CEP162 FES KLHL32 CKS2 TM2D2 UQCR10 MYO1A PHF20 USP16 SLC47A2 RNF169 SBDS ANXA1 UVRAG ALG12 ABCG2 SYTL3 TG RAVER2
ZNF629 SLC17A5 FRG1 PLCL2 EXT2 CHCHD2 ABRACL SFI1 KIDINS220 ATG16L2 BSG NOP10 ZNF99 SNRPGP15 DCTN4 HPS3 GAB3 CAPNS1 RPL5 GTSE1 ISY1-RAB43 BRIX1 GNAS EEF1B2 C1GALT1C1
TMEM60 AHCTF1 ISG20 SRGN TVP23B SLFN12 PSMD14 ZNF160 RPS20 RPPH1 ACOX1 ANKH ERAP1 TFDP3 NKTR ZNF106 PDGFB SFR1 CLASP1 VRK1 GOLGA2 PLEK2 RAN RAPGEF2 SNX6
S100A9 PLEKHH1 COXFA4 ACP5 ANAPC7 ODF2 JADE1 FCGR3A NDFIP1 LIPC EIF5A CDKN2C GPR141 AFF4 KLC1 CEP70 CDYL EIF2S2 SLC44A1 FAM221A HSP90AB3P ZFAS1 BCAS3 ANO6 TAF7
ELANE PITRM1 TMED8 HERC3 OCLN DRG1 NSMCE2 COX5A ACTR6 SNHG8 FOLR2 IER5 TRMT10C MRPL33 ARHGAP21 OSTC MRPS22 ADSL CDK2 COMMD6 CLK2 TRPC4AP DEK STRIP2 TOP3A
ZNF880 SYAP1 CRIP1 SON MRPL48 FAU LRIG1 CCDC82 WDR12 DAPK3 WDR89 RCN3 BLVRA MIR223 KDM5A COQ5 NCOA3 ZXDA OR13D1 TMEM128 CNOT2 VPS11 FASTKD5 ERLEC1 NRDE2
EAPP VPS41 PCTP COX17 ESF1 PLRG1 CCDC25 PLCB1 UBE4A XIAP NDC80 EVI5 CNPPD1 RPL26L1 CHPT1 GMPR WDHD1 D2HGDH CRNKL1 ARMC10 PFDN2 ALDOC BCL2A1 CHD6 TMEM126A
LHFPL2 NSA2 CTNNAL1 MRPS21 RHOA COX7A2 LAMP2 KAT7 TMA7B FIRRE CWC15 PHKA2 IFITM1 KLHL17 AP3S1 USP45 TMEM131 HSCB KDM3B USP19 TAF1L SDF4 FKBP3 TOX4 ZNF521
MAML3 GTF3C1 HSBP1 ACVR2B HMBOX1 UQCRC2 DHX38 MYL6 EEF1A1 AP1G1 ITCH SMIM26 MYCBP2 ATP6V1E1 TNFSF8 LGALS2 SNRPF CALCOCO1 TXNDC17 NDUFA1 AVEN RSAD2 ZFAT AKTIP NAPRT
SS18L2 NADSYN1 ZBTB17 DUSP12 RALBP1 NBR1 RBM5 AKAP17BP MAIP1 ADH5 DNAJC14 NAT2 TRIM27 CENPQ CSAD SNX2 RPL39 TMOD1 ZBTB40 PRPF4 RPN1 MYO5A NDUFS1 MED23 ZNF846
SPDYA DDX6 HSPE1 TRAPPC11 TINF2 RAB3GAP2 PAIP2 ARF6 SDE2 PLCB2 DMXL1 KLHL4 HELZ DPH5 SLC2A14 MS4A4A LOXL2 NMNAT3 EVI2A IFIT3 MIR22HG STX8 CLTC TMA7 MTHFD2
LIPT1 POLR3K COL8A2 RNF185 GIGYF1 ACADVL TCP11L1 MRPS28 CNTNAP3 SUMO3 MICU1 ANKRD44 IL10RA ZXDB PSMD4 ILF2 PTP4A2 FUNDC1 ZNF263 CLEC4C LRRC66 TET1 CAMTA1 CNTNAP3B ENPP2
PAN2 CACNA2D3 HTRA2 IGF2R SEC11C DPYD HPF1 HBB DICER1 AKR1E2 ISY1 HSPA1L ZNF146 ETV5 PARK7 ATG2B CACNA2D4 PHAX SELENBP1 IGSF8 TRIT1 KTN1 DDX5 SKA2 TYK2
LIPA TGM3 CAPN3 DNAJC5 CCNE1 UFC1 TNFRSF9 CSNK2A1 PTAFR LRFN4 EMID1 UBE2E1 PHLPP1 SNF8 CDK13 VMO1 RBM4 MRPL17 IAH1 MBNL1 TOMM5 RSL24D1 IST1 KLHDC7B GPAT3
TOMM6 UCP2 LRRC8B CLEC18A NFYA KIF14 LUC7L2 DYNLL1 UNC119B FARSB TRPS1 SRP14 NIPA2 GLRX AMPD2 UBL5 SGSM3 GMEB2 XRCC2 PAICS NAPA NUP93 CNTNAP3C CREG1 XPC
TFRC APOBEC3B NF1 SMIM24 PNPLA2 IFIT2 GIMAP7 ABHD17B PSTPIP1 RALA SCAF8 CAPRIN2 RPS21 OAZ1 BAZ1A TPT1 CKS1B ZNF274 MAGOH RPF2 PRKAG3 ARPC3 ZC3H15 CAPN12 ZNF107
CMTM3 ZYG11B SNRPB2 ARL14EP RPL3L ENSA GPR157 EEF1D ZCCHC9 ZNF208 AK6 DEF8 ASCC2 CETN3 PPA1 PACSIN2 PDK3 TAF1 PPIG HEXA PHF5A MYL12B RPS23 RPL9 EIF4E
CLIC1 TECTA HMBS LDHB ATP6V1D LYRM2 ANAPC13 MPLKIP UBALD1 F11R SNTB1 NFU1 GZMA KDM5B TEAD3 TFIP11 CEP170 ISG15 RTN4 PWP1 HES6 DCAF13 MEGF6 SLC47A1 NDUFA13
ANKRD22 CA1 EPHB4 ARL3 PNP CHCHD2P9 MKS1 LMNB1 ATE1 DBNL TMBIM6 IWS1 RBM3 SORL1 OSBP2 TFB2M ZNF3 ZNF235 HLA-DRB1 ASNS SERINC2 LY96 DDI2 COL7A1 RNASEK
NOC3L IDH3B ATAD2B VHL OS9 NCOA2 EIF2A PIP4K2B BOLA3 RELB TAX1BP1 SUGT1 ZNF32 ZNF91 FBXW11 NFYB FANCL STX5 RBM27 DDX17 NASP POMP SDC2 GTF3C5 HINT1
SIRAL1 ARFGAP2 VPS29 LHPP ANKZF1 MCTP2 LMO2 UCHL3 MRPL13 STOX1 POC1B CSNK1G1 NAT1 IFITM2 NTAN1 SUPT4H1 ADGRV1 CBR3 ATXN10 MTERF3 FAF2 APOBEC3F NEDD8 CCDC125 TTBK2
ISL2 EXOC7 TVP23C-CDRT4 SMIM10L2B GLRX3 ECHDC1 RMND1 ASXL1 UQCRH TMEM14DP ZNF652 CDC26 TXN SCRN3 ARFRP1 NDUFA9 SPAG7 RHOBTB2 RNF216 KDM3A VRK2 PET100 EAF2 TMEM139 CNOT1
RBM34 PA2G4 SEC11A ZFPM1 IP6K2 PFDN5 DLGAP5 EME2 SLC6A9 TMEM164 SMC6 SLC35A1 COMMD10 FXYD7 CIRSR NAE1 FAM107B UBE2S RPL6 PRPF6 MTMR4 PAFAH1B2 AIMP1 DBI GGPS1
CBX3 TNFAIP6 ZNF260 ENY2 RPL14 LZTS1 SET DMXL2 TMCO1 IFIT1B ACVRL1 MRFAP1 EEF1E1 BCL2L1 TMEM59 TSPEAR BBS2 SGIP1 RPL36A USP22 PCDHGA6 SUB1 SLU7 APOBEC3G CEP164
NSD1 COX14 USP30 RAD51C HSF5 SOCS1 MPV17L2 PDHX EID1 HADHB TCEAL8 TIGIT POLQ DPEP2 TNPO3 TMOD3 NDUFA6 RPL24 EREG KRCC1 CLEC10A NDRG3 NLRX1 RBMS2 MS4A4E
ANP32B R3HDM1 TRMU CXCL10 LRMDA ILK CPNE3 DHX16 ZCCHC17 NPRL3 HAL DDX50 GSDMD FBXO39 CRYL1 TXNL4B APLP2 RPGRIP1 TMSB10 TTC21A CPD CLEC18C ACAP3 FUNDC2 EEF1A1P5
RBX1 TBCA NME7 ZNF729 THOC7 PRDX1 ELOVL6 SLC39A9 RANBP10 ZNF277 PRSS53 MAP3K1 TMEM248 NDUFA5 GTF2H5 TIRAP OLA1 FAM168B RIC1 UBE2V2 THEM5 CD93 COX7A2P2 ANLN TMEM63C
TOP2A PTRHD1 RPL3 GIGYF2 PLXDC2 TVP23C SIN3B LRRIQ3 MAP7 INTS12 RBM41 RAP1BL SCNN1A ABCG1 SNX4 PFKFB1 TESK2 TICAM1 UQCRHL WWP2 TBK1 ITPR2 ZNF703 HP ZSWIM6
ATG16L1 AQR YBX3 DCAF15 PDCD6IP L1TD1 ABCC5 FAM199X MANF NDUFAF5 NANS PAIP1 OR52H1 NOL7 LSM7 TBXAS1 TRIM33 GSN IMPACT PIKFYVE IFT57 BCAS2 CLEC18B CASP4 RPS7
SSBP3 CPQ CEP350 POR ABHD1 DRC9 DYNLT1 FOLR3 VPS8 CLASP2 PRDX2 LYL1 IFT20 ACHE FCGR3B XPA MIR1249 BIRC8 MAP7D1 MYL6B ANP32E SLC38A5 CCDC59 CHN2 RPL21
ITGB3BP RPL35A PSMB1 CCDC93 PRPF38A CD69 HLA-DRB5 METTL5 FBL ZCCHC10 ATP6V1A DIDO1 SYDE2 SLC16A6 ADAM21 ZNF878 MYL12A HAT1 GPR162 BTLA PSMA4 TM9SF2 SLC2A3 HP1BP3 FAM204A
EXOSC1 CYP4F3 POFUT2 RPL31 POLR3GL PLEKHG3 ARL6IP5 AIF1 MRPL3 NOXA1 SLC45A3 LAMP3 CPNE1 ZNF790 MED12 SNW1 TMEM86B NDUFS4 GTF2F2 ERH CTNNBIP1 TMEM258 NHLRC3 NSUN3 B2M
THSD7A MAP2K3 GNA12 RNF4 RNF10 LSM3 IFIH1 NUP98 CUL2 HIGD1A MELK RPL23 CLNS1A ZNHIT3 ELMO1 COX7C LAPTM4A PIK3R4 KANK2 SEMA3C IFT52 ZNF395 HPR CDC40 POLR3F
MRPL20 DPM1 RNFT1 OGN FADS3 SUMF1 COX6A1 APLF NGDN PRKDC FAM81B MYOM1 MROH6 PBX1 PRR22 CCNL2 RBM22 UNKL CDKN3 YWHAE FREM3 LGALS3 MRPL39 NAA20 PDCD10
NDUFB2 ANAPC10 MRFAP1L1 VBP1 SLIRP SMTNL1 CUTC PQBP1 CD52 MAN1B1 MAD2L1 UBE2N SGSM2 METTL18 GBA2 USP34 BAG1 RALGAPA2 PPFIBP2 GSTO2 ZNF670 SLC26A6 SPECC1 SYF2 DPEP3
MRPL51 JARID2 EIF5AL1 AKAP12 VDAC3 CD300LF PDIA3 CFDP1 TTN HAUS1 GRIPAP1 ADNP2 RPL34 RPS27 NAP1L1 RHEB ACAT1 SCN5A ASNSD1 MANBA ABCA7 SRM PPCS NFAT5 PILRB
ATP10D MCM10 TROAP MRPL36 RPS17 CLEC4A PADI4 MRPL32 MTIF3 KCTD20 ATP2B1 PDP1 NT5C3A PSMD10 PPP2R5E TFCP2L1 SART3 ARSG ZNF317 FKBP1B SP1 RPL26 HPRT1 GNL2 FBXO38
MGAM METAP2 OGT MARK3 USP14 SYNE2 KIF20B HBS1L ATF7IP2 PHLPP2 SFXN5 LLPH MRPL1 ACTR10 SEL1L NDUFB3 MRPS33 TPT1P8 MRPL47 CASP5 IFT25 NEURL4 DUS2 PIK3CG GGCT
MON2 PHF1 CDK5RAP3 ENOPH1 HEXIM2 PSMF1 CCT2 PDCL3 CAPZA1 EIF2AK1 SERINC3 TMEM108 RN7SK CASP3 CFAP36 RPS25 DAD1 NME4 BIRC5 ITGAV DAPP1 DUSP2 AOAH NEDD4L RPS29
NFIX EMG1 AIDA RAPGEFL1 TCIRG1 DNAJC11 PLGRKT CEBPZ IRGQ CSTF1 RPAP3 NR2C2 GPAT4 HDC COMMD8 COPS4 PRKAG2 ANXA3 EZH1 MYBL2 DNAJC8 ZNF653 EEPD1 OTOF TMEM119
COPS5 DMTN KIF23 NCOR1 ALAS2 SRPK2 FUBP1 MIS12 ALDH9A1 TGIF1 CTNNB1 DCTN6 IFITM10 SETDB1 UQCRQ SEC24C STRIP1 PFDN4 ZNF324 ARHGAP23 APOBEC3D STK38 BLOC1S2 CD274 KANSL3
CD1D CMTM2 RPS27A GAPT TNKS TAOK1 CRYBG3 GNL3 PIGU DYNC2LI1 TNFSF10 RIMKLB SMOX TUBGCP6 PPIA VCL HSP90AB1 SLC23A2 GADD45A ABCB10 HLA-DRB4 TMEM205 CEBPG CSTF3 RSL1D1
COX7B LARP7 MNMIP1 IFT172 RNF8 DMD DUSP7 RPF1 PGP PACRGL ZFAND4 FBXO42 C1D TXNL1 BBOF1 SGPL1 OXTR TFDP1 ATG2A ACAD8 TOMM7 POU2F1 RAP1B BIRC6 MRPL40
RPL7 MBIP TXNDC12 ZBTB7A CHCHD1 PKD1L3 ATXN1 NIFK PLXNB1 PSMA3 ACKR3 TAF9 LRP6 SPAG9 CENPE RTTN RFC5 ZCRB1 SARNP HLA-DRB3 PCMT1 NUP155 SNX27 DNAJC6 NUDT4
CISH ERLIN2 UQCRB AKT1 HINT2 PNKD NMI HARS2 DDX23 CANX S100A8 PFN2 MRPL21 ADIPOR2 PSPC1 ZBTB20 ABHD16A SNRPE SRP19 CYCS WDR33 GPR153 SNRPD1 TRMT10A MKRN2
TOP3B SNRPG PRKAR1A PPP2R2D IGFBP2 TOE1 LUC7L SAP30BP UBE2NL HNRNPF ADCK1 ZNF582 TGFBI PPIL3 COX4I1 SRP72 DNAJA4 NHS PSMC3 SCAP GPR15 RNASE2 TPP2 RWDD1 SRFBP1
EBAG9 IDE POLR1D STIL EMP1 TSR2 VPS35 PSMA6 REXO2 SMIM19 CDC42SE1 RMI1 PSMC6 ZSWIM8 MPZL2 PEX19 ARPC2 KDM4A TMEM14EP RPUSD4 APOBEC3H OCIAD2 SUCLA2 RPS12 CHRNB1
THBD SENP3 NBEAL2 BATF FCER1G DOLK NDUFAF4 BTF3 POLR2K CARS2 HMGB2 HSPB1 LINC-PINT SETSIP ANKRD34B SACK1A BRK1 IFITM3 NAP1L4 PXMP2 NDRG1 PCYT1A NMD3 SF3B6 SLFN12L
IGF2BP2 ATG3 PPP6R2 GZF1 PSMB6 MDGA1 PITHD1 GLB1 GSKIP RPS24 EIF3E CRLS1 ZBTB35 LDHA AP1S1 CCDC34 RPLP1 PRPS1 SCP2 TDRD6 AMMECR1 CSNK2A3 GTF2E1 RPL32 RNASE3
LRRCC1 TP53BP1 CHD8 IKBKB RPL11 BTAF1 NACA EPB42 NLK RPL12 MRPS31 UBE2D2 JAK1 NEAT1 ZNF267 KLHL18 PRPF3 CMAS MRPL50 ORM1
